Disease: STING-associated vasculopathy with onset in infancy
Species: Homo sapiens
Database: GenCC gene-disease validity submissions
Identifier: MONDO:0014405

Genes (1):
- STING1 (stimulator of interferon response cGAMP interactor 1): strong (autosomal dominant, Genomics England PanelApp); strong (autosomal dominant, Labcorp Genetics (formerly Invitae)) PMID:18724357 PMID:25029335; supportive (autosomal dominant, Orphanet) PMID:25029335; strong (autosomal dominant, PanelApp Australia) PMID:25029335 PMID:25401470; 1 more
